Organism: Homo sapiens
Source: Probes & Drugs

Targets (5):
- MCL1 (MCL1 apoptosis regulator, BCL2 family member): biochemical pActivity 5.09
- HTT (huntingtin): biochemical pActivity 4.95
- MEN1 (menin 1): biochemical pActivity 4.65
- MAPT (microtubule associated protein tau): biochemical pActivity 5.22
- KMT2A (lysine methyltransferase 2A): biochemical pActivity 4.65

Compound: PD226504
